jab1
Homo sapiens, Harmonizome dataset GeneRIF Biological Term Annotations

Set type: biological term
Association: gene-biological term associations from literature-supported statements describing functions of genes
Measurement: association by literature curation

Genes (43):
- ABL1 (ABL proto-oncogene 1, non-receptor tyrosine kinase)
- AKT1 (AKT serine/threonine kinase 1)
- BCL2L14 (BCL2 like 14)
- BCR (BCR activator of RhoGEF and GTPase)
- BRSK1 (BR serine/threonine kinase 1)
- BRSK2 (BR serine/threonine kinase 2)
- CDKN1B (cyclin dependent kinase inhibitor 1B)
- CEBPB (CCAAT enhancer binding protein beta)
- COPS5 (COP9 signalosome subunit 5)
- CREB3 (cAMP responsive element binding protein 3)
- CTNNB1 (catenin beta 1)
- CUL4B (cullin 4B)
- EDNRA (endothelin receptor type A)
- EDNRB (endothelin receptor type B)
- EGFR (epidermal growth factor receptor)
- ERBB2 (erb-b2 receptor tyrosine kinase 2)
- ERN1 (endoplasmic reticulum to nucleus signaling 1)
- ESR1 (estrogen receptor 1)
- F2RL1 (F2R like trypsin receptor 1)
- FANK1 (fibronectin type III and ankyrin repeat domains 1)
- GFER (growth factor, augmenter of liver regeneration)
- HTR6 (5-hydroxytryptamine receptor 6)
- HUS1 (HUS1 checkpoint clamp component)
- ITGAV (integrin subunit alpha V)
- ITGB2 (integrin subunit beta 2)
- JUN (Jun proto-oncogene, AP-1 transcription factor subunit)
- MDM2 (MDM2 proto-oncogene)
- MIF (macrophage migration inhibitory factor)
- MINDY3 (MINDY lysine 48 deubiquitinase 3)
- NUPR1 (nuclear protein 1, transcriptional regulator)
- PDLIM7 (PDZ and LIM domain 7)
- PPARG (peroxisome proliferator activated receptor gamma)
- PSMD9 (proteasome 26S subunit, non-ATPase 9)
- RAD1 (RAD1 checkpoint DNA exonuclease)
- S100A7 (S100 calcium binding protein A7)
- SKP2 (S-phase kinase associated protein 2)
- STAT3 (signal transducer and activator of transcription 3)
- TP53 (tumor protein p53)
- TP53BP1 (tumor protein p53 binding protein 1)
- TRAF2 (TNF receptor associated factor 2)
- TXN (thioredoxin)
- UCHL1 (ubiquitin C-terminal hydrolase L1)
- XPO1 (exportin 1)
